Organism: Homo sapiens
Source: Harmonizome dataset CTD Gene-Chemical Interactions
Set type: chemical
Association: gene-chemical associations by manual literature curation
Measurement: association by literature curation

Genes (87):
- ABI1 (abl interactor 1)
- ACHE (acetylcholinesterase (Yt blood group))
- ANXA5 (annexin A5)
- ATM (ATM serine/threonine kinase)
- ATR (ATR checkpoint kinase)
- CASP3 (caspase 3)
- CCL3 (C-C motif chemokine ligand 3)
- CCL4 (C-C motif chemokine ligand 4)
- CCNB1 (cyclin B1)
- CCND1 (cyclin D1)
- CCNE1 (cyclin E1)
- CDK2 (cyclin dependent kinase 2)
- CDK4 (cyclin dependent kinase 4)
- CDKN1A (cyclin dependent kinase inhibitor 1A)
- CDKN1B (cyclin dependent kinase inhibitor 1B)
- CHAT (choline O-acetyltransferase)
- CHEK1 (checkpoint kinase 1)
- CKB (creatine kinase B)
- CLTC (clathrin heavy chain)
- CPLX2 (complexin 2)
- CYP2E1 (cytochrome P450 family 2 subfamily E member 1)
- DRD3 (dopamine receptor D3)
- EGFR (epidermal growth factor receptor)
- EPHX1 (epoxide hydrolase 1)
- ERBB2 (erb-b2 receptor tyrosine kinase 2)
- FGF2 (fibroblast growth factor 2)
- FGFR1 (fibroblast growth factor receptor 1)
- FOSL1 (FOS like 1, AP-1 transcription factor subunit)
- FSHB (follicle stimulating hormone subunit beta)
- GAPDH (glyceraldehyde-3-phosphate dehydrogenase)
- GFAP (glial fibrillary acidic protein)
- GSR (glutathione-disulfide reductase)
- GSTM1 (glutathione S-transferase mu 1)
- GSTT1 (glutathione S-transferase theta 1)
- GUCY1A1 (guanylate cyclase 1 soluble subunit alpha 1)
- GUCY1B1 (guanylate cyclase 1 soluble subunit beta 1)
- GUSB (glucuronidase beta)
- HELLS (helicase, lymphoid specific)
- HPRT1 (hypoxanthine phosphoribosyltransferase 1)
- HSF1 (heat shock transcription factor 1)
- HSPA8 (heat shock protein family A (Hsp70) member 8)
- IKZF1 (IKAROS family zinc finger 1)
- IL1B (interleukin 1 beta)
- IL33R (interleukin 33 receptor)
- JUN (Jun proto-oncogene, AP-1 transcription factor subunit)
- KCNE1 (potassium voltage-gated channel subfamily E regulatory subunit 1)
- KCNQ1 (potassium voltage-gated channel subfamily Q member 1)
- KCNQ2 (potassium voltage-gated channel subfamily Q member 2)
- KCNQ3 (potassium voltage-gated channel subfamily Q member 3)
- KCNQ4 (potassium voltage-gated channel subfamily Q member 4)
- KCNQ5 (potassium voltage-gated channel subfamily Q member 5)
- LHB (luteinizing hormone subunit beta)
- MCM3 (minichromosome maintenance complex component 3)
- MKI67 (marker of proliferation Ki-67)
- NEFL (neurofilament light chain)
- NEFM (neurofilament medium chain)
- NGF (nerve growth factor)
- NOS1 (nitric oxide synthase 1)
- NOS2 (nitric oxide synthase 2)
- NSF (N-ethylmaleimide sensitive factor, vesicle fusing ATPase)
- NTF3 (neurotrophin 3)
- NUP54 (nucleoporin 54)
- ORM2 (orosomucoid 2)
- PCNA (proliferating cell nuclear antigen)
- PHEX (phosphate regulating endopeptidase X-linked)
- PIK3R5 (phosphoinositide-3-kinase regulatory subunit 5)
- POMC (proopiomelanocortin)
- PTGER3 (prostaglandin E receptor 3)
- PTK2 (protein tyrosine kinase 2)
- PTK2B (protein tyrosine kinase 2 beta)
- RAD51AP1 (RAD51 associated protein 1)
- RELA (RELA proto-oncogene, NF-kB subunit)
- RIF1 (replication timing regulatory factor 1)
- SCARB1 (scavenger receptor class B member 1)
- SLC14A1 (solute carrier family 14 member 1 (Kidd blood group))
- SLC2A1 (solute carrier family 2 member 1)
- STMN1 (stathmin 1)
- SYP (synaptophysin)
- SYT1 (synaptotagmin 1)
- TAC1 (tachykinin precursor 1)
- TFRC (transferrin receptor)
- TJP1 (tight junction protein 1)
- TP53 (tumor protein p53)
- TRPV1 (transient receptor potential cation channel subfamily V member 1)
- TUBB3 (tubulin beta 3 class III)
- TYRP1 (tyrosinase related protein 1)
- VEGFA (vascular endothelial growth factor A)

Gene set: Acrylamide
A member of the class of acrylamides that results from the formal condensation of acrylic acid with ammonia. (Chemical Entities of Biological Interest Ontology, CHEBI_28619)
Link: http://ctdbase.org/detail.go?type=chem&acc=D020106
